PMC9534852-41598 2022 20572 MOESM4 ESM.xlsx-Sheet1-Supplementary Table S4 Transcriptomic Data Related To AHR Function Considered For Metabolic Reconstruction Model Generation AHR
Homo sapiens, Enrichr library Rummagene transcription factors

Study: PMC9534852
Set type: gene sets mined from supplementary tables of open-access papers
Resource: https://rummagene.com/

Genes (439):
BLVRB, NDUFA13, ELOVL2, PCDH7, SLC1A1, AGR3, KPNA2, ANXA6, RRM2, CEACAM1, PHF19, HASPIN, OR10H2, LYPD3, FYN, AOPEP, KIF20A, PSG6, PRC1, CLEC18B, CCNF, ZNF266, SPIN4, TENM4, TMPO,
RET, C5, POLD3, EFEMP1, TMEM238L, DIO2, CENPL, ELFN2, RHPN2P1, ADGRG5, RNASET2, TRIM17, PITX2, OR10H1, CENPI, CREG2, ZNF473, CYP4F12, TNFRSF21, RHPN2, PCED1B, RNF128, MIPEP, KAT6B, ARL4C,
DCLK1, MGP, E2F2, BLCAP, MBOAT1, LGALS3, CRIM1, DCLRE1B, NUP155, MSX2, KNL1, SLC4A10, PREX1, GFRA1, TNFRSF11B, FOSL2, TLCD1, ITGA6, NECTIN3, PSG3, RACGAP1, TUFT1, GABARAPL1, SRGAP2, IQCJ-SCHIP1,
MET, SOCS2, FAS, ATAD2, OAS1, GLP2R, TRIM10, RRM1, HPDL, CHCHD10, CLEC18A, CASP2, ESRRA, TCF19, RAD54L, SACK1B, HIP1, IFFO2, SDK2, UGT1A7, TIMELESS, TALDO1, ALDH3A1, SACK1A, FMNL3,
ITGAD, BRCA1, IKBKG, B3GNT5, SYN2, RBBP8, LURAP1L, ABRACL, RND3, ZBTB10, MYLIP, NAGK, TRIM16, NTN4, ATOH8, CHST11, NEDD1, GDF9, GPAM, AHR, PGR, TMEM37, ITGAX, STRA6, DRD1,
ALG10, CLEC18C, ARNT2, ANKRD35, RAB30, KRT85, SLC39A6, GFM1, RFWD3, TIMP3, BID, TSKU, LEAP2, EXO1, SSPN, IARS1, JAG1, MSRB1, FZD4, PCBD1, ST6GAL1, SVIL, H2AZ2, PKD1L1, BARD1,
STMN1, MPHOSPH9, SERPINA3, PRR15, OGFRL1, PPARG, ADCY1, CTRL, STIL, SQSTM1, UGT1A4, MGST1, RNF149, TP73, GAD1, PSG8, FANCD2, FXYD3, KIF3C, POU5F1B, F2R, USP37, BST2, NCAPG, SEMA7A,
AKR1C4, UGT1A5, CAV1, KIAA0319, RASA3, ZNF561, NR4A3, CDC42EP3, CYP4F3, MSH6, FOXQ1, SCUBE2, H2AC8, ECH1, RAMP3, AKR1C1, EVL, CLDN14, ALDH1A3, H2AC4, PAPSS2, SUV39H1, CCDC138, ABCC5, TMEM35B,
NUSAP1, ELAPOR1, PITX3, MSMO1, ADORA1, ANGPTL4, CYP4F11, AKR1B10, PLEKHF1, LACTB, SMC2, ADGRG6, H2AB1, ALG10B, MRNIP, SCHIP1, KIF24, ZNF562, ESCO2, PSMB10, PTGES, ANKRD22, PTGR1, TRIM31, POU5F1,
KCNK2, LCOR, SLC25A15, ABCG2, RHOBTB1, OSGIN1, BRIP1, SLC16A2, CCDC15, IL6R, TXNRD1, FAM151A, CLSPN, PRCP, IQGAP3, PLPP1, UGT1A6, TMED8, KIF4B, PIR, FANCI, DMRTA1, IFI30, CYB5A, CYP1A1,
HMGCS2, GADD45G, CREB3L1, CEACAM6, UQCR10, DIAPH3, UGT1A8, TMEM45B, GRIP2, OR10H5, DLC1, RPL34, ME1, TTC39B, CYP1B1, DPM3, PRDX1, AKR1C2, BHLHE41, PSG7, TKT, RGCC, ADGRD1, MALL, LMBR1,
CCNJL, ACOT11, PIK3R1, MKI67, CDK5RAP2, RNF169, UQCR11, SMIM5, NUP93, SEMA3D, AQP5, KRT20, RPS19, CENPE, BEND6, PHOSPHO2, TMEM64, PAICS, MYB, COX6A1, B4GALT4, MYBL1, PHLDA3, ST3GAL1, CGAS,
GCLM, FZD7, TPX2, MDC1, S100A9, IL1RN, PRRT2, THBD, KAT2B, TMPRSS13, GABARAPL3, PCDH10, SCGB1A1, RPS9, HOXA10, ITM2C, YIF1B, KIF2C, COX6A2, ABCC3, RAB3D, ARHGEF26, SLC35D2, CSMD1, PLA2G2F,
PSG1, AKAP5, CEACAM7, MFSD1, DLX1, PITPNM2, PSMA8, SPRR3, CHMP1B, TMEM154, IRF9, SLC44A3, UGT1A9, LGALS3BP, RUBCNL, KIF4A, RPS27L, TRIM15, IER5, TRIM40, TMPRSS3, TRIM36, ADAMTSL4, PSG4, IGFBP5,
TMEM26, H2AB2, MICOS13, SPOCD1, S1PR3, AMOTL1, ZNF260, RPS28, KRT10, ROMO1, PSKH1, BUB1B, NOSTRIN, CASP8AP2, SDCBP2, CLSTN2, SERTAD4, PER3, SYTL4, HES1, BUB1, UGT1A1, SGMS2, BMX, SPOCK1,
H3C14, FANCM, ZNF880, CABCOCO1, SORCS2, CSTB, CEACAM5, EPHA3, PPARGC1B, H3C13, GPRC5A, NXPE3, FIBCD1, CDH26, EHD2, VIL1, SERPINA5, UGT1A10, ZDHHC22, KCNJ8, CEP97, ALOX5, H2AB3, VAMP8, FECH,
SLC7A11, CCP110, SOWAHB, CYP4F2, B4GALNT1, SHISA5, HAUS2, AP1S1, SH3RF2, AKR1C3, TEX14, IL15RA, CLDN4, PTPN21, MAPK10, CERS6, CEP128, AKR1B15, NPR1, SSTR5, PYGL, UQCRQ, SNCG, TRIM16L, EMSY,
LXN, ACOXL, H3C15, DCK, NDE1, UGT1A3, FYB1, TLCD3B, ADGRF4, SMIM13, ESR1, CA2, GLRA3, PSG9
